thrombocytopenia 3
Homo sapiens, GenCC gene-disease validity submissions

Identifier: MONDO:0010120

Genes (1):
- FYB1 (FYN binding protein 1): moderate (autosomal recessive, ClinGen) PMID:9207119 PMID:24523237; strong (autosomal recessive, Labcorp Genetics (formerly Invitae)) PMID:25516138 PMID:25876182; strong (autosomal recessive, PanelApp Australia) PMID:25516138 PMID:25876182
